CREG1 (cellular repressor of E1A stimulated genes 1)
Homo sapiens, RegNetwork

Targets (7):
- CAPN1 (calpain 1)
- HSPA4 (heat shock protein family A (Hsp70) member 4)
- IGF2R (insulin like growth factor 2 receptor)
- RB1 (RB transcriptional corepressor 1)
- RBL1 (RB transcriptional corepressor like 1)
- RBL2 (RB transcriptional corepressor like 2)
- TBP (TATA-box binding protein)
